Organism: Homo sapiens
Source: Harmonizome dataset GeneRIF Biological Term Annotations
Set type: biological term
Association: gene-biological term associations from literature-supported statements describing functions of genes
Measurement: association by literature curation

Genes (91):
RFC1, IRF6, MAPK1, MMP26, MDM2, RUNX2, FGF18, NECTIN2, GREM1, WNT3, MSH2, TP63, ERCC1, VCL, FGF12, COL11A2, TGFB3, FGF10, MTR, PDGFC, TP53, STK32B, ABCA4, IDO1, GABRB3,
BHMT2, SERPINB5, GJA1, NECTIN1, PAX3, MMP7, TGFA, FPGS, APEX1, CRISPLD1, CEBPB, TERT, FGF3, BHMT, RYK, EGFR, SLC19A1, TGFB1, CELF1, CBS, BARX1, BMP4, MID1, SHH, SERPINB2,
MLH1, GAD1, CUBN, ABCB1, DHFR, MAFB, FOXE1, ARHGAP29, PAX7, AXIN2, MTHFD1, SUMO1, CRISPLD2, MSX1, LAMC2, XCE, WNT5A, MYH14, MTHFR, NAT2, MICA, LEF1, PAX9, TCN2, SPP1,
DVL2, NOG, JAG2, FGF1, VAX1, FGF7, MTHFD1L, TFAP2A, SDC1, NAT1, MMP9, CXCR4, CLPTM1L, FGFR1, EVC, CTNNBIP1

Gene list: lip
Either of two fleshy folds that surround the mouth in humans and many other vertebrates and are the organs of human speech. (BRENDA Tissue and Enzyme Source Ontology, BTO_0001647)
